chemical compound excretion: increased (alanine)
Saccharomyces cerevisiae S288C, Saccharomyces Genome Database phenotype annotations

Parent terms: is a chemical compound excretion: increased

Genes whose perturbation gives this phenotype (1):
- AQR1 (Aqr1p): overexpression, classical genetics PMID:15590823
